# microcephalic osteodysplastic dysplasia, Saul-Wilson type

Organism: Homo sapiens
Source: GenCC gene-disease validity submissions

Genes (1):
- COG4 (component of oligomeric golgi complex 4): moderate (autosomal dominant, Ambry Genetics); strong (autosomal dominant, Labcorp Genetics (formerly Invitae)) PMID:30290151; supportive (autosomal recessive, Orphanet) PMID:30290151; strong (autosomal dominant, G2P) PMID:30290151; 1 more

Identifier: MONDO:0019407
